# ATP-gated ion channel activity

Organism: Gallus gallus
Source: Gene Ontology annotations
Aspect: molecular function
Evidence codes: IEA electronic annotation

Enables the transmembrane transfer of an ion by a channel that opens when ATP has been bound by the channel complex or one of its constituent parts.

Genes annotated directly (1):
- P2RX5 (purinergic receptor P2X 5): enables, IEA

Further genes annotated to more specific terms (7):
- CFTR (cystic fibrosis transmembrane conductance regulator)
- P2RX1 (purinergic receptor P2X 1)
- P2RX2 (purinergic receptor P2X 2)
- P2RX3 (purinergic receptor P2X 3)
- P2RX4 (purinergic receptor P2X 4)
- P2RX6 (purinergic receptor P2X 6)
- P2RX7 (purinergic receptor P2X 7)

Identifier: GO:0035381
Parent terms: is a ligand-gated channel activity
Child terms with annotated genes: extracellularly ATP-gated monoatomic cation channel activity (7); intracellularly ATP-gated ion channel activity (1)
